# TUBB

Organism: Homo sapiens
Source: miEAA, miRTarBase mature

microRNAs (95):
- hsa-miR-200b-3p
- hsa-miR-15a-5p
- hsa-miR-186-5p
- hsa-miR-544b
- hsa-miR-181a-5p
- hsa-miR-4251
- hsa-miR-6133
- hsa-miR-4510
- hsa-miR-4443
- hsa-miR-6134
- hsa-miR-185-5p
- hsa-miR-4649-3p
- hsa-miR-877-5p
- hsa-miR-1249-5p
- hsa-miR-615-3p
- hsa-miR-4732-5p
- hsa-miR-4719
- hsa-miR-107
- hsa-miR-4453
- hsa-miR-25-3p
- hsa-miR-6129
- hsa-miR-1827
- hsa-miR-935
- hsa-miR-208a-3p
- hsa-miR-3125
- hsa-miR-4293
- hsa-miR-6760-5p
- hsa-miR-193b-3p
- hsa-miR-195-5p
- hsa-miR-20a-5p
- hsa-miR-6869-5p
- hsa-miR-429
- hsa-miR-369-3p
- hsa-miR-6859-5p
- hsa-miR-18a-3p
- hsa-miR-92a-1-5p
- hsa-miR-488-3p
- hsa-miR-4796-3p
- hsa-miR-4303
- hsa-miR-6770-5p
- hsa-miR-6797-5p
- hsa-miR-8084
- hsa-miR-4475
- hsa-miR-6822-5p
- hsa-miR-15b-5p
- hsa-miR-7162-3p
- hsa-miR-4471
- hsa-miR-6127
- hsa-miR-196b-5p
- hsa-miR-1253
- hsa-miR-8085
- hsa-miR-320b
- hsa-miR-324-3p
- hsa-miR-181d-5p
- hsa-miR-505-3p
- hsa-miR-208b-3p
- hsa-miR-486-3p
- hsa-miR-5681a
- hsa-miR-6750-5p
- hsa-miR-4538
- hsa-miR-324-5p
- hsa-miR-708-5p
- hsa-miR-6743-5p
- hsa-miR-3126-5p
- hsa-miR-1270
- hsa-miR-7854-3p
- hsa-miR-3916
- hsa-miR-484
- hsa-miR-5186
- hsa-miR-6515-5p
- hsa-miR-423-5p
- hsa-miR-6731-5p
- hsa-miR-4688
- hsa-miR-1180-3p
- hsa-miR-6892-5p
- hsa-miR-432-5p
- hsa-miR-320c
- hsa-miR-6130
- hsa-miR-16-5p
- hsa-miR-548au-3p
- hsa-miR-200c-3p
- hsa-miR-620
- hsa-miR-320a-3p
- hsa-miR-181b-5p
- hsa-miR-6866-5p
- hsa-let-7b-5p
- hsa-miR-8059
- hsa-miR-545-3p
- hsa-miR-196a-5p
- hsa-miR-330-3p
- hsa-miR-6875-5p
- hsa-miR-92a-3p
- hsa-miR-4683
- hsa-miR-6834-5p
- hsa-miR-181c-5p
